OC90 (Homo sapiens): relations recorded in curated interaction databases

OC90 interacts with ALMS1 (BioGRID) [PMID 33961781]; BMPR2 (HPRD) [PMID 15188402]; BRIP1 (BioGRID) [PMID 33961781]; C5orf34 (BioGRID) [PMID 33961781]; DIP2A (BioGRID) [PMID 33961781]; GMCL1 (BioGRID) [PMID 33961781]; GNPTAB (BioGRID) [PMID 33961781]; GTPBP2 (BioGRID) [PMID 33961781]; MOCOS (BioGRID) [PMID 33961781]; NPRL3 (BioGRID) [PMID 33961781]; PIP4P1 (BioGRID) [PMID 33961781]; PIP4P2 (BioGRID) [PMID 33961781]; RAB3GAP1 (BioGRID) [PMID 33961781]; RECQL4 (BioGRID) [PMID 33961781]; REXO5 (BioGRID) [PMID 33961781]; SIMC1 (BioGRID) [PMID 33961781]; STIL (BioGRID) [PMID 33961781]; TRIM65 (BioGRID) [PMID 33961781]; TTF2 (BioGRID) [PMID 33961781]; ZNF101 (BioGRID) [PMID 33961781]; ZNF146 (BioGRID) [PMID 33961781]; ZNF324 (BioGRID) [PMID 33961781]; ZNF77 (BioGRID) [PMID 33961781].